regulation of regulatory ncRNA-mediated heterochromatin formation
Schizosaccharomyces pombe, Gene Ontology annotations

Any process that modulates the frequency, rate or extent of small non-coding RNA-mediated heterochromatin formation.

Identifier: GO:0010964
Synonyms: regulation of ncRNA-mediated heterochromatin formation; regulation of RNAi-mediated heterochromatin assembly
Parent terms: is a regulation of heterochromatin formation; is a regulation of gene silencing by regulatory ncRNA
Regulates: regulates regulatory ncRNA-mediated heterochromatin formation
Child terms with annotated genes: negative regulation of regulatory ncRNA-mediated heterochromatin formation (1)
Aspect: biological process
Evidence codes: IMP mutant phenotype

Genes annotated directly (1):
- epe1 (Jmjc domain-containing protein Epe1): involved in, IMP PMID:36617881

Further genes annotated to more specific terms (1):
- eri1 (double-strand siRNA ribonuclease Eri1)
